GO term: carboxyl- or carbamoyltransferase activity
Species: Candida tropicalis MYA-3404
Database: Gene Ontology annotations
Description: Catalysis of the transfer of a carboxyl- or carbamoyl group from one compound (donor) to another (acceptor).
Identifier: GO:0016743
Synonyms: carboxyl- and carbamoyltransferase activity
Parent terms: is a transferase activity, transferring one-carbon groups
Child terms with annotated genes: aspartate carbamoyltransferase activity (1)
Aspect: molecular function
Evidence codes: IEA electronic annotation

Genes annotated directly (2):
- URA2 (bifunctional carbamoylphosphate synthetase/aspartate transcarbamylase): enables, IEA
- ARG3 (ornithine carbamoyltransferase): enables, IEA
